Organism: Homo sapiens
Source: Harmonizome dataset GeneRIF Biological Term Annotations
Set type: biological term
Association: gene-biological term associations from literature-supported statements describing functions of genes
Measurement: association by literature curation

Genes (15):
IFNA1 IL7 FES TLR9 GATA3 MMP8 AQP4 CXCL8 IL2 IL1B IL15 VCAM1 CLU HAVCR1 SMUG1

Gene list: inductive
